proline dehydrogenase activity
Candidozyma auris, Gene Ontology annotations

Catalysis of the reaction: L-proline + a quinone = (S)-1-pyrroline-5-carboxylate + a quinol + H+.

Identifier: GO:0004657
Synonyms: proline oxidase activity
Parent terms: is a oxidoreductase activity, acting on the CH-NH group of donors, quinone or similar compound as acceptor
Aspect: molecular function
Evidence codes: IEA electronic annotation

Genes annotated directly (1):
- CJI97_002321: enables, IEA
